# T cell, Pancreas, Pancreatic Ductal Adenocarcinoma

Organism: Homo sapiens
Source: CellMarker 2.0
Tissue: Pancreas
Condition: Pancreatic Ductal Adenocarcinoma

Marker genes (12):
- CD2 (CD2 molecule): experiment (PMID 33777046)
- CD3D (CD3 delta subunit of T-cell receptor complex): experiment (PMID 31273297, 33777046, 33986743, 35165277)
- CD3E (CD3 epsilon subunit of T-cell receptor complex): experiment (PMID 31273297, 33777046, 33986743)
- CD3G (CD3 gamma subunit of T-cell receptor complex): experiment (PMID 33777046, 33986743)
- CD4 (CD4 molecule): experiment (PMID 31273297)
- CD6 (CD6 molecule): experiment (PMID 33986743)
- CD69 (CD69 molecule): experiment (PMID 35165277)
- CD8A (CD8 subunit alpha): reported as CD8; experiment (PMID 31273297)
- CXCR4 (C-X-C motif chemokine receptor 4): experiment (PMID 35165277)
- HHLA2 (HHLA2 member of B7 family): experiment (PMID 30447255)
- PTPRC (protein tyrosine phosphatase receptor type C): reported as CD45; experiment (PMID 35165277)
- SH2D1A (SH2 domain containing 1A): experiment (PMID 33986743)

Cell Ontology: CL:0000084
Papers: HHLA2 is a novel immune checkpoint protein in pancreatic ductal adenocarcinoma and predicts post-surgical survival. Cancer letters 2019 (PMID 30447255) | Single-cell RNA-seq highlights intra-tumoral heterogeneity and malignant progression in pancreatic ductal adenocarcinoma. Cell research 2019 (PMID 31273297) | Deciphering the Prognostic Implications of the Components and Signatures in the Immune Microenvironment of Pancreatic Ductal Adenocarcinoma. Frontiers in immunology 2021 (PMID 33777046) | Identification, Validation, and Utilization of Immune Cells in Pancreatic Ductal Adenocarcinoma Based on Marker Genes. Frontiers in immunology 2021 (PMID 33986743) | Integrated single-cell multiomics analysis reveals novel candidate markers for prognosis in human pancreatic ductal adenocarcinoma. Cell discovery 2022 (PMID 35165277)
